Organism: Canis lupus familiaris
Source: Gene Ontology annotations
Aspect: biological process
Evidence codes: IBA biological aspect of ancestor; IEA electronic annotation

Genes annotated directly (1):
- NAGS (N-acetylglutamate synthase): involved in, IBA; IEA

Genes annotated directly: involved in, IEA (4):
- GCLC (glutamate-cysteine ligase catalytic subunit)
- ALDH18A1 (aldehyde dehydrogenase 18 family member A1)
- GCLM (glutamate-cysteine ligase modifier subunit)
- TAT (tyrosine aminotransferase)

Further genes annotated to more specific terms (8):
A0A8I3P3N0, ABAT, GAD2, ALDH5A1, GAD1, GLUD1, GLS, A0A8I3Q2X4

GO term: glutamate metabolic process
The chemical reactions and pathways involving glutamate, the anion of 2-aminopentanedioic acid.
Identifier: GO:0006536
Synonyms: glutamate metabolism; glutamic acid metabolic process; glutamic acid metabolism
Parent terms: is a amino acid metabolic process; is a dicarboxylic acid metabolic process
Child terms with annotated genes: L-glutamate catabolic process (4); GABA shunt (4); L-glutamate biosynthetic process (1)
